Set: PMC5836443-12864 2018 4568 MOESM5 ESM.xlsx-CHO Metabolism 56 AR-DE genes-Symbol AR
Species: Homo sapiens
Database: Enrichr library Rummagene transcription factors
Study: PMC5836443
Set type: gene sets mined from supplementary tables of open-access papers
Resource: https://rummagene.com/

Genes (55):
- ADORA2B (adenosine A2b receptor)
- AGT (angiotensinogen)
- ALDH2 (aldehyde dehydrogenase 2 family member)
- ANGPTL3 (angiopoietin like 3)
- APOD (apolipoprotein D)
- ATF4 (activating transcription factor 4)
- B3GNT2 (UDP-GlcNAc:betaGal beta-1,3-N-acetylglucosaminyltransferase 2)
- BMP2 (bone morphogenetic protein 2)
- BMP5 (bone morphogenetic protein 5)
- BSG (basigin (Ok blood group))
- CD36 (CD36 molecule (CD36 blood group))
- COL2A1 (collagen type II alpha 1 chain)
- COQ2 (coenzyme Q2, polyprenyltransferase)
- CTSB (cathepsin B)
- DCN (decorin)
- EGF (epidermal growth factor)
- F2 (coagulation factor II, thrombin)
- FOXO1 (forkhead box O1)
- GOT1 (glutamic-oxaloacetic transaminase 1)
- GPLD1 (glycosylphosphatidylinositol specific phospholipase D1)
- GSTO1 (glutathione S-transferase omega 1)
- GUK1 (guanylate kinase 1)
- GUSB (glucuronidase beta)
- HAGH (hydroxyacylglutathione hydrolase)
- HEXB (hexosaminidase subunit beta)
- HS6ST1 (heparan sulfate 6-O-sulfotransferase 1)
- IP6K3 (inositol hexakisphosphate kinase 3)
- ITGAV (integrin subunit alpha V)
- LIPC (lipase C, hepatic type)
- LPL (lipoprotein lipase)
- LYPLA2 (lysophospholipase 2)
- MAN2B2 (mannosidase alpha class 2B member 2)
- MIF (macrophage migration inhibitory factor)
- NR1H4 (nuclear receptor subfamily 1 group H member 4)
- OPTN (optineurin)
- PGK1 (phosphoglycerate kinase 1)
- PLA1A (phospholipase A1 member A)
- PPA1 (inorganic pyrophosphatase 1)
- PPARG (peroxisome proliferator activated receptor gamma)
- PPP1R3B (protein phosphatase 1 regulatory subunit 3B)
- PPP1R3C (protein phosphatase 1 regulatory subunit 3C)
- PRPS1 (phosphoribosyl pyrophosphate synthetase 1)
- PRPS2 (phosphoribosyl pyrophosphate synthetase 2)
- PTDSS2 (phosphatidylserine synthase 2)
- PYGL (glycogen phosphorylase L)
- RHOA (ras homolog family member A)
- SH3GLB1 (SH3 domain containing GRB2 like, endophilin B1)
- SH3YL1 (SH3 and SYLF domain containing 1)
- SLC2A5 (solute carrier family 2 member 5)
- SLC35D1 (solute carrier family 35 member D1)
- SLC37A4 (solute carrier family 37 member 4)
- SORD (sorbitol dehydrogenase)
- ST6GAL1 (ST6 beta-galactoside alpha-2,6-sialyltransferase 1)
- STK40 (serine/threonine kinase 40)
- TIRAP (TIR domain containing adaptor protein)
